microRNA set: Ncoa5
Species: Mus musculus
Database: miEAA, miRTarBase mature

microRNAs (2):
mmu-miR-149-5p, mmu-miR-7b-5p
